Organism: Mus musculus
Source: miEAA, miRWalk Pathways mature

microRNAs (44):
mmu-let-7b-5p, mmu-miR-106b-5p, mmu-miR-122-5p, mmu-miR-124-3p, mmu-miR-125b-5p, mmu-miR-133a-3p, mmu-miR-136-5p, mmu-mir-137, mmu-miR-141-3p, mmu-miR-142a-3p, mmu-miR-143-3p, mmu-miR-145a-5p, mmu-miR-148a-3p, mmu-miR-148b-3p, mmu-miR-149-5p, mmu-miR-152-3p, mmu-miR-15a-5p, mmu-miR-16-5p, mmu-miR-17-5p, mmu-miR-181a-5p, mmu-miR-190a-5p, mmu-miR-19b-3p, mmu-miR-1a-3p, mmu-miR-200b-3p, mmu-miR-200c-3p,
mmu-miR-20a-5p, mmu-miR-219a-5p, mmu-miR-223-3p, mmu-miR-24-3p, mmu-miR-26a-5p, mmu-miR-297a-5p, mmu-miR-301b-3p, mmu-miR-30a-5p, mmu-miR-30e-5p, mmu-miR-324-3p, mmu-miR-340-5p, mmu-miR-34b-5p, mmu-miR-362-5p, mmu-miR-425-5p, mmu-miR-541-5p, mmu-miR-758-3p, mmu-miR-7b-5p, mmu-miR-9-5p, mmu-miR-92a-3p

microRNA set: mmu04912 GnRH signaling pathway
